# Astrocytoma grade 4

Organism: Homo sapiens
Source: Orphanet rare diseases and associated genes

Associated genes (4):
- TP53 (tumor protein p53): disease-causing somatic mutation(s), PMID:37667984 PMID:33177376 PMID:31996992
- ATRX (ATRX chromatin remodeler): disease-causing somatic mutation(s), PMID:35047821
- IDH1 (isocitrate dehydrogenase (NADP(+)) 1): disease-causing somatic mutation(s), PMID:37667984 PMID:33177376 PMID:31996992
- IDH2 (isocitrate dehydrogenase (NADP(+)) 2): disease-causing somatic mutation(s), PMID:33177376

Identifier: ORPHA:726004
